PMC10319804-41467 2023 38747 MOESM7 ESM.xlsx-circRNAs Up-Gene Name
Homo sapiens, Enrichr library Rummagene signatures

Study: PMC10319804
Set type: gene sets mined from supplementary tables of open-access papers
Resource: https://rummagene.com/

Labelled up (1010):
ZNF260, DNAJA1, FAM114A2, TNFRSF10D, NUP43, MPHOSPH8, EIF4ENIF1, UNK, MAT2B, NAALAD2, ST7L, SNX14, ZNF136, LONP2, HERC1, DAP3, GCFC2, CARF, PPFIBP1, PIK3C3, CAMLG, SART3, PHACTR4, COPA, NOL10,
SLC11A2, BAZ2A, ERCC2, HNRNPM, TET1, SNX25, ATP6V1H, BRAP, NFAT5, SELENOI, ITFG2, XPO7, WDR11, RUVBL1, HAUS4, SDHC, DYNC1LI2, KLHL2, RBM26, MCCC1, TSC2, CNOT1, CSTF3, ZC3H12C, SNX11,
ATXN2, CLIP4, SH3GLB1, CEPT1, SLC6A15, TLK1, CACHD1, KIN, SHLD2, LCA5, PCNX1, FBXO11, NAA25, PCM1, AURKA, KNOP1, MTHFD2L, CUL9, MTIF2, ZNF207, ZC3H6, SLC15A4, SNX5, CEP350, RACGAP1,
ZNF609, IGDCC4, KLHL24, KDM5B, NAT10, EPRS1, ALDH18A1, TIMMDC1, RB1CC1, STK35, ATP5F1C, ALAS1, PHF12, RAB6C, PDE10A, ZFR, MCM6, ZBTB11, SATB1, KIF2A, LYN, ATP13A3, UBN2, ZKSCAN1, TBC1D31,
DCAF1, EHMT1, TADA1, ARID4B, ACBD6, POLR3A, MFN1, SAAL1, NPLOC4, PDCD4, PRDM2, NUDC, ATRNL1, SLC30A7, TRIM25, USP8, ZMYM1, NAPEPLD, PTPN12, LRPPRC, LBR, TULP4, PNRC1, PPWD1, CBX1,
HUWE1, KHDC4, HMBOX1, UBE3C, TERF2, TAOK1, ANKRD17, NLN, SBNO1, CSRNP2, KLHDC4, TFG, XPO1, ZNF566, TEAD2, ANKS3, SLC38A10, EMSY, USP54, PSMD4, ERN1, MTA3, THUMPD3, NEK9, ARIH2,
TRIO, SWT1, RMND5A, HGS, ABRAXAS1, PALLD, TCP11L1, WRN, SANBR, BFAR, N4BP2, PSMA5, UPF2, PSMC2, ZNF266, NDUFB2, ACACA, TIMELESS, BRF1, MDN1, MED6, SPOPL, DDX50, SBDS, PCNX2,
MED25, TBK1, MYO19, KIF21A, SLC7A2, TLE4, BLTP3B, HSDL2, MMD, PTPN13, GTF2H3, DKC1, RANBP2, RNPS1, RPRD2, GTF3C3, DHX34, TRIM2, DNM1L, ARFGEF1, METTL13, CEP290, FAM20B, FNTA, AKAP13,
PPP4R3A, PFAS, DOCK5, POLR3C, LSM8, ALG8, TCEANC, CCDC134, EIF3M, HEXA, ARID1A, SCML2, USP7, PHKB, PLEKHM1, IPO8, ZC3H8, DOCK7, PRPF3, MACROH2A2, SEMA3F, NCAPG, YEATS2, SPAST, HELLS,
SMAP2, RCL1, CCDC7, CORO1C, TRIT1, FBXO7, FYTTD1, MTMR1, SMG1, NETO2, MTO1, TRAM1, CHRNA5, HMGCS1, UBXN7, GGCX, CCDC138, ZMYM2, TMEM59, EXOC6B, USP22, KPNA6, ADD3, TUBGCP4, ATAD2B,
TRIM35, STK11, MRPS35, MYH10, IPO7, PRKDC, GBF1, MRPL2, SLC38A7, TRA2B, SLC30A5, PDS5A, RFWD3, MTMR6, RHBDF2, TAMM41, RMDN3, HLTF, PDE1C, DNAJC2, UTP4, RUFY1, DENND4C, CHD8, EPB41,
GATAD2B, SENP1, TAF1L, EPHA5, YME1L1, BAZ1B, EP300, EDRF1, EDEM3, MANBA, PEAK1, ZNF562, BCAT1, TRIP11, GINM1, WSB1, SENP2, TPR, ARFGEF2, MRE11, PARP4, DHX33, LZIC, RBM28, RBM5,
ATE1, USP14, EPS15, RNF34, CUX1, NOP58, TAF2, STARD9, NRDC, ATPAF2, KCTD3, ASCC3, CCDC47, BCAS3, WNK3, BLTP1, SCAF4, CCDC91, CEP162, NKTR, DDX1, DCAF13, TPP2, GFM1, MED13,
NCOA3, ZNF462, PCYOX1, SSU72, VPS36, RAB11FIP1, PALB2, ERMARD, CEP95, ST3GAL6, PRPSAP1, OSTC, UHRF2, SCCPDH, UGGT2, ACADM, EIF3B, LRBA, CHN1, CSDE1, RRAGD, PPHLN1, DDX42, GRIP1, SFT2D2,
STAT2, USP9X, ABCC1, RHOBTB3, MTRF1, STAU2, DDX6, TRPS1, DFFA, KATNA1, ATAD5, SETDB1, IBTK, SVEP1, RC3H1, RO60, RUFY2, COPS7B, TNKS2, TCF25, ABCD3, KIF13A, SCARB1, PDK1, CTDSPL2,
KIF1B, GTF3C1, RNF10, ATG7, MAPK9, CTNND1, RALGAPA1, CDC73, NINL, SERINC3, WDHD1, RPGR, EXO1, ABHD17B, HECTD4, TRNAU1AP, FBXW7, YES1, DNAJC13, TMEM94, ICE2, GEMIN5, PAK2, NEK4, GMPS,
INTS2, METTL8, PMS1, NBAS, SEC24B, TBX20, GIN1, HAGH, LRCH3, GPBP1L1, IFT38, HINFP, PPP1CB, ZNF652, WDR43, CSGALNACT2, CLCC1, MIGA1, MRPL47, IKBKB, PPP4R1, ZSWIM7, HSPA4, KMT2C, CRBN,
BZW2, TRNT1, ZC3H7B, PPP3CC, NBN, CAPRIN1, UBR3, NUP155, USP46, ZFYVE27, ASNSD1, SLC41A2, PPP2CB, ABCA5, MARK1, ABCD4, DPYSL5, CS, ATF7IP2, TARS2, PTK7, MYSM1, NDEL1, ZC3HC1, SPG21,
EXOSC10, SMC3, KCTD20, UBE2G1, PRRC2C, MAST1, ADGRA3, MAN1A2, PHACTR2, PHTF1, OXSR1, KPNB1, UBR5, MRPL4, RAP1GAP2, JPH1, USP42, PHF3, BAZ1A, POMT1, AKAP12, ABCA3, CENPS-CORT, KDM3B, YWHAE,
GLS, SEC31A, CENPS, PRKCI, SNRNP48, SATB2, TRMT10B, NUFIP2, CIART, KANSL1, RBX1, SLC37A3, PIMREG, ZGRF1, CAMSAP2, TOP3A, MPHOSPH9, SKIL, UBAP2, TRRAP, DDX21, ASCC2, PRPF40A, DNTTIP2, ZNF706,
LARP1B, MEF2D, PARN, GAPVD1, HPS5, SYNRG, TTC17, ORC3, AKR1A1, MID1, MARK4, BLM, MELK, UBE2Q2, SLF2, DHX8, LRP6, ZNF346, PAK1IP1, KDM8, CNOT11, GSK3B, PTPN4, SULT1C3, BBS9,
ANP32E, ZNF839, HDAC5, DNA2, DCTN2, CLIP1, BRCA1, ZCCHC7, ATG4B, RNF4, LYRM7, LETMD1, DNAAF10, UBAP2L, EXOSC9, PUM3, PSMA7, EIF5, CUL2, PIK3C2A, TRIP12, P4HB, TTLL7, RMDN1, TYW1B,
ATG2B, IMMT, TFAP4, MAP4K5, CSE1L, SYT11, USP36, SCAP, EIF4B, SMYD4, EEF2K, SUZ12, PPP5C, BDP1, MASTL, POLR3E, KNTC1, NOCT, TDRD3, TNFRSF10B, SOS2, BIRC6, DHX16, ERCC8, SLMAP,
KLHL8, CSPP1, CRKL, SLC16A1, POLD1, PAFAH1B1, TOGARAM1, IGF2R, MTHFD1L, RIMS1, SPEN, APPBP2, STX6, ME2, IPO9, GPHN, HP1BP3, PDXDC2P, ZFYVE16, STIL, ATM, TTC3, CCT4, CLK1, RAB6A,
POLR2A, UBAC1, HYCC2, TNFRSF10A, NEK1, OGA, GOLIM4, CEP43, RSF1, TMEM184C, ZNF280D, LAS1L, UTP18, DPH7, PDIA4, SCAF11, PKD2, SPRED1, ECPAS, CLEC16A, PLPP1, PITRM1, ZMYM4, KLHL20, NEIL3,
INTS10, BMS1, VPS35, MCM10, IARS1, TUSC3, ASH2L, EMC2, VPS13D, INTS8, GART, AFF4, PIP5K1A, MTREX, PRRC2B, CDK13, CDK12, MPND, SENP6, GDAP2, RSRC1, AGTPBP1, LNPK, COP1, OGG1,
COA8, CCDC57, ADAM17, DAGLB, PRKAR1A, DYNC1H1, FLVCR1, ACTR2, BRD10, TIAL1, TRIM37, UBR1, FANCM, ANKLE2, SNRPD1, KPNA1, RIF1, KMT2A, PICALM, TRAPPC8, TANGO6, TYW1, PRRG1, SAP130, EIF3J,
RERE, NUP85, USP1, DBT, FNDC3A, CPT1C, POLQ, RALY, FAM120B, CTBP2, BBX, RSBN1L, PHTF2, KMT2E, PSMD1, ERGIC2, CNTROB, PDXDC1, DYNLT1, BTAF1, CCNY, MTR, GDI2, FCHO2, BPTF,
RAB5A, DHX40, ARL5A, RNF141, DNAJA3, DCTD, DHX36, GLYR1, NFX1, CFAP44, PMPCB, STRN3, NEMP1, GSPT1, CEP57L1, BRWD3, SMARCA4, UTP20, UBQLN1, DGKE, CHD9, CASP9, NDUFS1, RBM39, TUT7,
AKAP9, NUP153, GOLGA5, CEP70, NUP107, ABCC4, HECTD1, HIPK3, PRMT3, ELP2, MYO9A, HNRNPLL, UBE2K, RTN4, DCUN1D4, DLG5, NEMF, SAFB, MACF1, CHD1, ORC5, MIMS1, CEP135, PPP6C, ARHGEF12,
USP33, ZFC3H1, SPATS2, USO1, KHDRBS1, MAP7D3, WDR83, SRSF4, UBE4B, FAIM, CANX, ZC3H18, YY1AP1, ZNF142, UBAC2, PNN, USP34, SETD5, INTS13, KIF14, CNPY4, SRPK2, GOLM2, SACM1L, SLC33A1,
NARS1, PSME4, SMARCC2, CCAR1, KDM2A, UTRN, KIAA0586, TMEM131, ATF6B, MARF1, POGZ, TAF1, PPM1A, ARNT, CNKSR2, AP3D1, ANKFY1, WHAMM, CLSPN, TAF15, CWC27, POLE2, MSH2, SPG11, BRWD1,
ZC2HC1A, SYNE2, PTPRA, RARS1, RNF144A, TNFRSF10C, GCAT, TEX2, INTS3, PTP4A2, PUM1, CCT3, WDR25, ATF2, NOP14, FIG4, RFC1, CLNS1A, ARPC2, EXOSC1, MFN2, PNPT1, PDSS1, FNIP2, USP25,
ZMYM5, NARF, TMCC1, SKA3, LMBR1L, MTHFD1, GOSR1, TP53BP2, DPP8, TNFRSF21, USP37, FAM193B, NCOA6, ZNF382, REPS1, CLOCK, NBEA, RPAP2, XRCC5, SULT1C4, CAPRIN2, AIMP2, DYNC1LI1, CCDC40, NUP133,
VPS13A, CCDC18, KPNA3, PDCD7, ALDH7A1, EIF2A, ALS2, R3HDM1, GNL2, PPP1R21, TAF1A, ODR4, SLTM, SPAG16, MYBBP1A, TRPM7, GATAD2A, ILF2, FASTKD1, FOXK2, AFG3L2, ATP7A, NSD3, HROB, SOAT1,
PRIMPOL, BAG2, ANGEL2, BTBD7, RBM6, RAB6D, ZNF670, ZZEF1, GON4L, XPO5, SLC25A39, PRSS12, NUP214, USP45, TSLIG1, MAP3K7, DOT1L, TASOR2, DLGAP5, FRAS1, TGS1, ZC3H14, PUS7, SLAIN2, SMARCC1,
KIF15, KIAA1549, ANO5, SORT1, FANCD2, RAD54L2, TMEM138, ZNFX1, SHMT1, UQCRC2, MAP3K1, SLC19A2, CDC27, MARK2, TMF1, STX12, DCAF17, BUD13, ZWILCH, RCOR3, ZNF398, QTRT2, WAPL, VDAC3, TSEN2,
NR2C2, MTDH, TMEM245, TFB2M, NFIA, TMEM192, INO80, BRIP1, AGO3, ARHGEF28, USP48, TMX1, CCT2, ATR, PHC3, CHD2, WDR62, SRP72, HIF1A, SACS, TMEM109, POLR1B, R3HDM2, SETDB2, MDM2,
HSPA9, EPB41L5, RIMBP2, CEP85, PAIP2, NPEPPS, ZNF445, GCLM, G2E3, ZDBF2, GCC2, SEC62, DNAI4, SLK, SLF1, EIF3A, CEP295, TTL, MRPL22, DLC1, SLC7A6, NUP160, ABI1, TXLNA, NSUN2,
ADAMTS13, SF3B3, RBL1, XPC, BMAL2, DOCK4, SMARCA5, CPSF6, ZC3H7A, NSMCE2, SEPSECS, SUPV3L1, PDCD11, FIP1L1, IFT74, PHLPP2, SASS6, ADAR, ZNF148, SLC30A9, TMEM128, HOOK3, UBR4, NUP188, TUT4,
VPS8, ZNF561, AARS1, EXOC4, PEX1, RBL2, RC3H2, AGO4, KLHDC10, PAPOLA
